Inh L1 Lamp5 Rab11Fip1 (id:270)
Homo sapiens, Enrichr library HuBMAP ASCT plus B augmented w RNAseq Coexpression

Set type: marker genes of a cell type
Resource: https://hubmapconsortium.github.io/ccf-asct-reporter/

Genes (102):
PHF21B, GRID2, ASXL3, NKAIN1, FREM1, SLC35F1, PCDHA2, SALL1, IGDCC4, EFNB3, GPC3, LRRC9, PURG, SORCS1, ADGRL2, SEMA6D, TET1, MEGF10, PCDHB2, MAGEL2, SEMA6A, MMP16, LRP4, ZIC3, CBLN1,
GPC6, ADGRL3, SYT6, EMILIN3, PTPRD, FREM2, ERC2, ADAMTS3, CNTFR, MYCN, TRO, ROBO1, PCDHB5, EPHA7, PDZRN3, MSI1, IL17RD, TRIM71, MAPK4, COL2A1, LIN28B, FRAS1, FBN3, LRCH2, CSRNP3,
SALL2, CECR2, COL25A1, LINGO1, RUNX1T1, CRABP1, ACVR2B, TRIL, VANGL2, ST8SIA2, SEMA5B, PCDHA3, ROBO2, WNK3, PCDH18, ADAMTS20, UNC5D, PCDHB15, TMEM200C, NLGN4X, PCDHA11, MPDZ, CRISPLD1, SPSB4, GAP43,
ADAMTS19, NES, GALNT13, FAT3, ANK2, PCDHB3, ZNF663P, IGDCC3, ADGRV1, MAGI1, WASF3, PRTG, AASS, TUBB2B, FIGN, HFM1, ID4, ADCYAP1R1, MYH10, ASTN1, ZNF423, PCDH19, KIF1A, KCNT2, PRKG1,
SALL3, NLGN1
